Relations of Homo sapiens TRPM5 in curated interaction databases, through Pathway Commons

TRPM5 interacts with HPCAL4 (IntAct/BioGRID) [PMID 32296183]; UGGT1 (IntAct/BioGRID) [PMID 30021884].